# NONMMUG029461

Organism: Mus musculus
Source: miEAA, NPInter mature

microRNAs (14):
- mmu-miR-3473a
- mmu-miR-882
- mmu-miR-493-3p
- mmu-miR-382-5p
- mmu-miR-376b-3p
- mmu-miR-490-3p
- mmu-miR-185-5p
- mmu-miR-6901-5p
- mmu-miR-329-3p
- mmu-miR-323-3p
- mmu-miR-199b-5p
- mmu-miR-7220-3p
- mmu-miR-362-5p
- mmu-miR-6370
